Transcription factor: PLAG1 (PLAG1 zinc finger)
Species: Homo sapiens
Database: ChEA3 tissue library, skin
Content: genes co-expressed with the factor in samples of this tissue

Co-expressed genes (300):
RP4-668E10.2, RP11-154D6.2, SIX3, MYO3B, CRB1, RP5-928E24.4, TNFSF13B, MED28P6, HIF3A, LMO3, ZNF688, CTD-2062F14.2, CAMK2B, AC004386.4, ZNF333, RP11-628J14.1, SUZ12P1, RP11-451G4.2, SYT12, AFMID, DPP6, SLC25A48, TMC5, ZNF320, GJD2,
ADRB1, SCRG1, AP000244.11, EYA1, GDPGP1, MDGA2, NEK8, ATP8A2, MIR9-1HG, RP11-1008M1.1, AC002429.4, FAM110D, NEUROD1, RP11-250H24.7, MTND4LP16, GS1-466O4.5, GBP1P1, SHOX, KRTAP8-3P, AC018892.8, GCM1, GS1-466O4.3, AC009237.4, RP5-824H1.1, GPLD1,
RP11-578F21.13, RP4-562D20.2, AC091493.1, BTBD7P1, CDKL1, ZNF268, RP11-843B15.1, KB-288A10.19, RP11-586K12.7, HEPACAM, RP11-225B17.1, PRR20FP, ZNF66, RP11-1057N3.2, DBET, SYCP3, CELF5, ELOCP35, IGHVIII-47-1, RP11-417P24.1, CRYGGP, IGHVIII-13-1, RP11-475F14.1, ELOCP13, IGHVII-51-2,
RP11-401E14.3, RP11-139F9.1, CACNA1D, RP11-157B13.13, RP11-157B13.3, CSF2RA, RP11-528M18.3, HAUS8P1, RP11-541G7.4, RP4-775C13.2, TSPY24P, KB-1582A10.2, RP11-148O7.2, HPRT1P3, LA16C-4G1.4, RP11-111A24.1, RP11-32D4.1, RP11-726G23.8, AC097463.2, RP11-424E7.5, PCDHGB6, TRAPPC2P10, AC010518.2, IGLVVII-41-1, GU182338.2,
RP11-483E23.5, RP11-373F14.1, IGLV3-31, CTC-281M20.3, RP11-856M7.7, RP11-5C23.4, RP11-507A3.1, GNG5P1, ARHGAP44, DASS-397D15.5, AC005176.3, IGHVIII-25-1, RP11-677O4.5, IGHVIII-67-3, AC010655.1, PLCE1P1, SLC26A4, RP4-608O15.4, IGHVIII-26-1, IGLVI-42, CTD-3216D2.4, IGHVII-43-1D, NUP210P2, LL22NC03-102D1.16, UBDP1,
FXYD6P3, RP4-655C5.7, RAD54L2, AC002429.5, RP11-192I24.1, RP11-598G2.1, IGHVII-65-1, RP11-564H18.1, RP11-686N4.1, RP11-413N13.1, RP11-373F14.2, SLC25A1P2, ALG14, GU182343.7, XKRYP4, XKRYP5, AC010518.3, RP11-536C10.15, RP1-81D8.6, RP11-303G3.9, TRDJ1, RP11-1118M6.2, RP11-529J17.5, AC017019.1, RP11-395E19.5,
RP11-468N14.8, AC005042.1, AC006499.9, AC008622.1, AC009121.1, AC011380.1, AC012363.1, AC016734.1, AC018902.1, AC022210.1, AC026449.1, AC055866.1, AC063956.1, AC063956.2, AC069499.1, AC073130.2, AC104581.1, AC105009.1, AL138751.1, AL158839.1, AL162426.1, AL356135.1, AP001888.1, CH17-184J24.2, CH17-184J24.3,
CH17-184J24.4, CH17-220P3.1, CH17-220P3.2, CH17-220P3.3, CR759815.1, CR847794.1, CT476828.15, CT476828.7, CT476828.8, GU182339.6, GU182343.5, GU182351.11, GU182354.3, GU182354.5, GU182358.3, IGHD1-1, IGHD1-14, IGHD1-20, IGHD1-26, IGHD1-7, IGHD1OR15-1A, IGHD1OR15-1B, IGHD2-21, IGHD4-11, IGHD4-17,
IGHD4-23, IGHD4-4, IGHD4OR15-4A, IGHD4OR15-4B, IGHD5-12, IGHD5-18, IGHD5-24, IGHD5-5, IGHD5OR15-5A, IGHD5OR15-5B, IGHD6-13, IGHD6-19, IGHD6-25, IGHD6-6, IGHD7-27, IGHV1OR16-2, IGHVIII-22-2, REXO1L10P, RP1-66C13.2, RP11-145M9.2, RP11-147B8.3, RP11-157B13.10, RP11-23E10.5, RP11-324E6.8, RP11-32B5.4,
RP11-483E23.12, RP11-536P16.11, RP6-166C19.17, RP6-166C19.18, RP6-166C19.20, RP6-166C19.23, SPDYE13, TRBD1, TRDD1, TRDD2, TRDD3, USP9YP24, VN1R105P, WI2-1043J20.1, XXBAC-BCX105G6.11, KRTAP9-10P, ELOCP10, ELOCP34, RP11-5K16.3, NMTRS-TGA3-1, RP11-1437A8.2, RP11-44I10.5, IGHVII-67-1, RP11-656A10.1, REXO1L9P,
RP11-147B8.2, RP11-76H14.5, IGHV3-50, RP4-569D19.5, CTD-2057D4.2, IGHD3OR15-3A, IGHD3OR15-3B, TRIM60P10Y, AC009892.2, CTD-3093M3.1, USP9YP29, AL049872.1, RP11-586K12.5, USP9YP16, RAB9AP5, RP11-536C10.22, RP11-27G13.5, RP11-284H12.1, USP9YP33, ELOCP12, ELOCP6, RP11-463J7.1, DNAJC19P2, GU182353.5, AC008641.1,
TSPY14P, CH17-223I5.10, MMACHC, AC006445.1, GU182352.6, KRT18P53, XXBAC-B33L19.10, RP11-651H2.1, IGHVII-53-1, USP9YP23, RP11-480G7.3, IGHVIII-67-2, IGHVIII-5-1, RP11-573M3.4, AC137675.1, AC137527.2, TSPY16P, RP11-429G17.2, RP11-272G22.1, TRAPPC2P8, DLX6, RP11-100N3.2, CTD-2206N4.1, AC098784.1, WI2-2221J1.1
